HECTD3 (Homo sapiens): relations recorded in curated interaction databases

HECTD3 interacts with ANGPT2 (IntAct/BioGRID) [PMID 28514442, 33961781]; AURKA (BioGRID) [PMID 32989298]; BAG6 (BioGRID) [PMID 24981174]; BAGE2 (BioGRID) [PMID 33961781]; BRCA1 (BioGRID) [PMID 22990118]; BRD1 (BioGRID) [PMID 31753913, 33961781]; C9orf163 (BioGRID) [PMID 33961781]; CASP8 (BioGRID) [PMID 24287696]; CASP9 (BioGRID) [PMID 28716524]; CAVIN1 (IntAct/BioGRID) [PMID 28514442, 33961781]; CCNG1 (BioGRID) [PMID 26186194]; CCT2 (BioGRID) [PMID 33961781]; CCT4 (BioGRID) [PMID 33961781]; CCT6A (BioGRID) [PMID 33961781]; CCT6B (BioGRID) [PMID 33961781]; CCT7 (BioGRID) [PMID 33961781]; CEP192 (BioGRID) [PMID 33961781]; CHRDL1 (IntAct/BioGRID) [PMID 28514442, 33961781]; CHUK (BioGRID) [PMID 35918322]; CLEC3A (IntAct/BioGRID) [PMID 28514442, 33961781]; CNR2 (IntAct/BioGRID) [PMID 31616248]; COPS7B (IntAct/BioGRID) [PMID 28514442, 33961781]; COX7B2 (BioGRID) [PMID 33961781]; CPA6 (IntAct/BioGRID) [PMID 28514442]; CUL3 (BioGRID) [PMID 35563538].
HECTD3 interacts with DKK2 (BioGRID) [PMID 33961781]; DNAJC28 (BioGRID) [PMID 33957083]; EBI3 (BioGRID) [PMID 33961781]; EGFL6 (IntAct/BioGRID) [PMID 28514442, 33961781]; EMILIN3 (BioGRID) [PMID 33961781]; FAM81A (BioGRID) [PMID 33961781]; FEZF1 (BioGRID) [PMID 33961781]; FGFR3 (IntAct) [PMID 32814053]; FOSL2 (IntAct/BioGRID) [PMID 26186194, 28514442, 33961781]; FST (BioGRID) [PMID 33961781]; GADD45GIP1 (BioGRID) [PMID 33961781]; GAS2L1 (IntAct/BioGRID) [PMID 28514442, 33961781]; GAST (IntAct/BioGRID) [PMID 28514442, 33961781]; GREM2 (BioGRID) [PMID 33961781]; GRIN2C (IntAct) [PMID 32814053]; GSN (IntAct) [PMID 32814053]; HASPIN (BioGRID) [PMID 33961781]; HLA-DPB1 (BioGRID) [PMID 33961781]; HSF1 (BioGRID) [PMID 36339263]; HSP90AA1 (BioGRID) [PMID 22939624]; HSP90AB1 (IntAct) [PMID 22939624]; LAD1 (BioGRID) [PMID 33961781]; LMBR1L (BioGRID) [PMID 31073040]; LRRC17 (BioGRID) [PMID 33961781]; LYZL1 (IntAct/BioGRID) [PMID 28514442, 33961781].
HECTD3 interacts with LYZL2 (IntAct/BioGRID) [PMID 28514442, 33961781]; MALT1 (BioGRID) [PMID 23358872]; MAPK1 (BioGRID) [PMID 28716524]; MAVS (IntAct/BioGRID) [PMID 21903422]; MRM1 (IntAct/BioGRID) [PMID 26186194, 28514442, 33961781]; MRM2 (BioGRID) [PMID 33961781]; MRPL30 (BioGRID) [PMID 33961781]; MRPS24 (IntAct/BioGRID) [PMID 28514442, 33961781]; MRPS26 (BioGRID) [PMID 33961781]; MRPS34 (IntAct/BioGRID) [PMID 28514442, 33961781]; MRPS7 (BioGRID) [PMID 33961781]; MRPS9 (BioGRID) [PMID 33961781]; MYC (BioGRID) [PMID 35397617]; NCAPH (BioGRID) [PMID 22863883]; NKAP (IntAct/BioGRID) [PMID 28514442]; NR3C1 (BioGRID) [PMID 31182584]; NTRK1 (BioGRID) [PMID 25921289]; ODAD4 (IntAct/BioGRID) [PMID 28514442]; OVOL2 (BioGRID) [PMID 33961781]; PARD6B (IntAct/BioGRID) [PMID 26186194, 28514442, 33961781]; PARP1 (BioGRID) [PMID 36088509]; PATE1 (BioGRID) [PMID 33961781]; PCBP3 (BioGRID) [PMID 33961781]; PLA2G2D (BioGRID) [PMID 33961781]; PLEKHA4 (BioGRID) [PMID 31091453].
HECTD3 interacts with POGLUT1 (IntAct/BioGRID) [PMID 26186194, 28514442]; PPL (IntAct/BioGRID) [PMID 32296183]; PRKN (BioGRID) [PMID 35256949]; PRR27 (BioGRID) [PMID 33961781]; RBFA (IntAct/BioGRID) [PMID 28514442, 33961781]; RPL3 (BioGRID) [PMID 33961781]; RPS4X (IntAct/BioGRID) [PMID 26186194, 28514442, 33961781]; RPS4Y1 (BioGRID) [PMID 33961781]; RSPO1 (IntAct/BioGRID) [PMID 26186194, 28514442, 33961781]; SCCPDH (IntAct/BioGRID) [PMID 26186194, 28514442]; SERPINA5 (IntAct/BioGRID) [PMID 28514442, 33961781]; SLC2A1 (IntAct/BioGRID) [PMID 30021884]; SLC7A11 (BioGRID) [PMID 33961781]; SMAD2 (IntAct) [PMID 20195357]; SMAD4 (BioGRID) [PMID 31932471]; SPINK14 (BioGRID) [PMID 33961781]; STX8 (BioGRID) [PMID 18821010]; SULF2 (BioGRID) [PMID 33961781]; TCP1 (BioGRID) [PMID 33961781]; TEFM (BioGRID) [PMID 33961781]; TIFAB (IntAct) [PMID 32101751]; TIMP3 (BioGRID) [PMID 33961781]; TP53 (BioGRID) [PMID 23358872]; TRAF3 (BioGRID) [PMID 33608556]; TRIM67 (BioGRID) [PMID 36215168].
HECTD3 interacts with TRIOBP (BioGRID) [PMID 18194665]; TRMT10C (IntAct/BioGRID) [PMID 26186194, 28514442, 33961781]; UBE2A (BioGRID) [PMID 33607208]; UBE2C (BioGRID) [PMID 33607208]; UBE2D2 (BioGRID) [PMID 29643511, 33607208, 35918322]; UBE2D3 (BioGRID) [PMID 33607208]; UBE2Q2 (BioGRID) [PMID 33607208]; UBE2S (BioGRID) [PMID 33607208]; UBQLN1 (IntAct) [PMID 32814053]; UBXN10 (BioGRID) [PMID 26389662]; UBXN6 (BioGRID) [PMID 33961781]; VWA8 (BioGRID) [PMID 33961781]; WFDC10A (IntAct/BioGRID) [PMID 28514442, 33961781]; WNT9B (IntAct/BioGRID) [PMID 26186194, 28514442, 33961781]; YJU2B (IntAct/BioGRID) [PMID 26186194, 28514442, 33961781]; ZBBX (IntAct/BioGRID) [PMID 28514442, 33961781]; ZDHHC17 (IntAct/BioGRID) [PMID 24705354]; ZNF317 (IntAct/BioGRID) [PMID 26186194, 28514442]; ZRANB1 (BioGRID) [PMID 33853758]; ZZEF1 (BioGRID) [PMID 22863883].